Regulator: mmu-miR-449b
Species: Mus musculus
Database: RegNetwork

Targets (613):
Acbd3, Mier2, Syt4, Nrip3, Slc7a2, Tmem184b, Lgi1, Stk39, Zdhhc16, Evi5l, Aqp8, Ahsa2, Pip4p2, Fut8, Prss40, Klhl28, Ankrd28, Dvl2, Sirt1, Tsc1, Col12a1, Met, Prrg3, Ccdc85a, Cpeb3,
E2f5, Ahsg, Nrn1, Pdgfra, Acsl4, Slc8a1, Umod, Arl15, Gpr158, Scn2b, Ifi203, Sgsm2, Thumpd1, Gm5142, Fcgr2b, Stk11ip, Brpf3, Abcf3, Tgm1, Islr, Nampt, Rgs17, Sgpp1, Stk38l, Amer1,
Tmem150b, Hpse, Edn2, Snx30, Son, Stac2, Eomes, Prkd1, Cntn2, Sema4b, Efnb1, Scml2, Daam1, Zfp207, Pip4p1, Ercc4, Etl4, Eng, Zc3h4, Slc27a4, Bcl6, Oxsr1, Slc12a2, Jade2, Slc2a13,
Rras, 5730455P16Rik, Cap1, Acot11, Cops7b, Shkbp1, Asic2, Hcn3, Rnf4, Pogk, Zdhhc23, Arhgap36, Ntn1, Fndc8, Piezo2, Baz2a, Map1a, Lamp2, Ppp2r5a, Gnaq, Actr1a, Serpine1, Sec31a, Casp2, Phf19,
Kcnh2, Nsd1, Kcnk3, Chmp5, Marcksl1, Ezh1, Prss50, Ctdsp2, Sclt1, Slc4a8, Numbl, Trim45, Lrrc28, Chmp7, Edf1, Zdhhc9, Metap1, Dagla, Thbs3, Slc35g2, Cuedc1, Rpp30, Vwa5b2, Nav1, Gpc6,
B4galt2, Kdm6a, Fgd6, Gemin8, Cycs, Rps6ka4, Frmd4a, Sipa1, Lman1, Tanc2, Mfsd2a, Erc1, Trim46, Chl1, Lef1, F2rl2, Pea15a, Arhgef10l, Lhfpl4, Anp32a, Slco3a1, Zfp346, Fbxo30, Nedd4l, Nceh1,
Hspb6, Itsn1, Gdap1l1, Coro1c, Flot2, Letmd1, Yeats4, Zbtb39, Mex3c, Hook3, Pif1, Anks1, Onecut2, Prrx1, Loxl3, Vegfa, Gsg1l, Ing5, Edil3, Atp6v1f, Invs, Rai14, Rarg, Rap1gds1, Gas1,
Lrch3, Elmod1, Rarb, Flacc1, Palm3, Sox6, Aph1a, Plcb1, Septin3, Pafah1b2, Htr2c, Dtna, Crtc1, Tbx4, Spr, Grm7, Pnoc, Cntnap1, Dennd6b, Irs4, Dnmbp, Mras, Dars2, Celf6, Igsf9,
Rnf5, Rtn4rl1, Hsd17b8, C1ql3, Mapre3, Tnrc6b, Map2k1, Maz, Prpf40a, Snx12, Foxn2, Syt6, Tmed8, Csf1r, Mtus1, Lima1, Dnm1l, Nfia, Speer4d, Mideas, Ppp4r2, Cnpy2, Nipsnap1, Grin2b, Taf5,
Rnf44, Tpd52, Cntnap2, Zfp281, Otx1, Igfbp3, Kcne5, Plekhg3, Add2, Nppa, Pir, Zer1, Notch1, Slc38a5, Rasgef1c, Slc4a3, Rab21, Notum, Wscd2, Nwd2, Gpr22, Sidt2, Ndst1, Sox12, Stx17,
Cxcl17, Ptbp3, Tceal6, Bax, Ctnnd1, Galnt7, Ret, Rims2, Cntd1, Ormdl3, Aox1, Gmfb, Muc1, Mycn, Scn1a, Lgr4, Ralgds, Wipf1, Pou3f3, Clcn3, Pacs1, B3gat3, AI854703, Gpr85, Adipor2,
Gfi1b, Arid1a, Cers6, Clock, Raly, Srsf2, Ltbp2, Bptf, Arl2, Fut9, Hexa, Gmnc, Epha8, Fam107a, Usf1, Bzw2, Ago4, Mpp2, Fkbp1b, Akap6, Cacnb3, Tfdp2, Ptms, Cga, Sbk1,
Atg9a, Zmym4, Adam22, Dok2, Atg4b, Cstdc2, Gnao1, Tbp, Grk6, Vcl, Csnk1g1, Nsd3, Kcnh1, Coro1b, Mllt3, Wwox, Ddx17, Atxn1l, Foxp1, Acsl1, Zfp553, Cd79a, Mtcp1, Slc30a3, Dcp1a,
Mcm3, Vegfd, Nsun7, Pigb, Ahcyl2, Fstl4, Cyb5rl, Ptpn2, Naa50, Celf3, Tmem231, Pgap4, Satb2, Neto1, Dgkz, Myo18a, Scmh1, Chka, Uhrf2, Sema4c, Gnal, Arhgap1, Plekhm3, Arid4b, Ctnnd2,
Fbxo4, Tbc1d30, Nrxn2, Kitl, Mtdh, Wnt1, Foxg1, Ucn2, Crebrf, Atoh1, Cep15, Mt1, Mad2l2, Zfp282, Nos1, Bckdk, Tmem109, Mecp2, Lman2l, Fbln5, Dmbx1, Elovl5, Acaa2, Ccdc163, Sack1h,
Mindy2, Tmem255a, Fbxo9, Ptpn4, Dmrtc1b, Dcaf5, Arhgap26, Adgrg2, Tceal3, Tmem164, Ankrd52, Dixdc1, Ppfia1, Plod1, Ndrg1, Ank3, Adamts4, Dpp3, Syt1, Myh9, Dcx, Inhbb, Nars1, Asb1, Ppp2r3a,
Vamp2, Rxrb, Ap2s1, Cacna1e, Zdhhc17, Defb25, Aptx, Bcl11b, Msmo1, Ppp1r16b, Celf2, 9930012K11Rik, Cops4, Nfatc2, Gucy1b1, Dennd2d, Wasf1, Capn6, Aldoa, Prepl, Mll2, Esrra, Jakmip1, Ddx39b, Dcaf7,
Speg, Rad54l2, Rtf1, Srpra, Idh3b, Pkia, Bach2, Aplp1, Fam53c, Ric8b, Rragc, Itch, Morf4l2, Slc4a11, Hnrnpul2, Synj1, Hnf4a, Tbc1d25, Fbxo41, Acy1, Tgif2, Kmt2a, Dll1, Ppp1cc, Tcta,
Zfp704, Ppargc1b, Pofut1, Cdc25a, Tmcc3, Dclk1, Tgfbr3, Neurod2, Sdhc, Myrip, Rab43, Gfm2, Atxn7l3, Tbx2, Ralgps2, Rasd2, Slc4a7, Spcs2, Dmwd, Reln, Sfmbt2, Nectin1, Prom1, Hmx3, Limd2,
Pkp4, Serpinf2, Usp37, Rnpepl1, Gigyf1, Tsen54, Rdh11, Zfp512, Zbtb4, Nfs1, Pcnx3, Snx15, Tob2, Ppp1r10, Dbc1, Ccnd1, Mbd2, Bcl2, Abcf2, Abcc1, Prkacb, Rai2, 2510009E07Rik, Zcchc17, Ankrd29,
Pitpnc1, Eml5, Foxj2, Cfap119, Nav3, Strn3, Zfhx4, Srgap3, Tbl1xr1, Ppp1r14d, Svop, Crhr1, Myo1c, Zfp644, N28178, Slc45a3, Ttc19, Tmem177, Rcan3, Zfp593, Ca7, Eef2k, A130010J15Rik, Nptx1, Slc31a2,
Rell2, Tmem176a, Sidt1, Lsm11, Tmem132c, Zcchc7, Ccne2, Tlcd1, Lzts3, Slc44a2, Tcf12, Axl, Ank2, Efnb3, Vat1, Jag1, Csnk1g3, Slc6a17, Riiad1, Foxp2, Susd4, Ctnna3, Hdac6, Tub, Mta2,
Stk35, Atmin, Slc25a27, C1qtnf7, Fzd9, Ergic1, Fndc3b, Atxn7, Inpp5k, Mims1, Sema4f, Ranbp10, Notch2, Pgm2, Dpysl4, Eea1, Il2rg, Aff4, Ptpn1, Fat3, Calcr, Hk1, Tmem40, Acsm5, Gabra3,
Tmem134, Ppp1r11, Mb21d2, Nfe2l1, Kcnd3, Arid4a, Osgin2, Lonrf3, Cplx2, Cdkal1, Grem2, Scn3a, Stc1, Tm9sf3, Abr, Cnot4, Sar1a, Gnas, Dmrtc1a, Ldha, Ei24, Golph3l, Yy1, Oma1, Glce,
Prr15, E2f1, Abtb3, Camta1, Hycc2, Irf2bp1, E2f3, Fam76a, Iqgap3, Mtmr4, Ubp1, Mgat4a, Ehmt2
